Organism: Rattus norvegicus
Source: Rat Genome Database Pathway Ontology annotations
Evidence codes: IMP mutant phenotype

Genes annotated directly (3):
- C3 (complement C3): IMP PMID:16367929
- C4a (complement C4A (Rodgers blood group)): IMP PMID:16367929
- Crp (C-reactive protein): IMP PMID:16367929

Pathway: classical complement pathway
The classical complement pathway is one of the three biochemical pathways of the complement system. It is activated by antigen-bound antibodies.
Identifier: PW:0000503
Parent terms: is a complement system pathway
